Compounds and their targets, Probes & Drugs
Organism: Homo sapiens
Each line gives the genes, then the name.

CASP3 (biochemical pActivity 5.66; cellular pActivity 5.66); REP (biochemical pActivity 5.35) -> PD182426
CASP3 (biochemical pActivity 5.72; cellular pActivity 5.72) -> PD182415
CASP3 (biochemical pActivity 5.81); CASP7 (biochemical pActivity 5.59) -> PD217567
CASP3 (biochemical pActivity 5.89); CASP8 (biochemical pActivity 7.4); CASP1 (inhibitor, modulator; biochemical pActivity 9.0; cellular pActivity 6.38) -> PRALNACASAN
CASP3 (biochemical pActivity 5.97); CASP8 (biochemical pActivity 6.35); CASP1 (biochemical pActivity 9.0) -> PD084372
CASP3 (biochemical pActivity 5.98) -> b-AP15
CASP3 (biochemical pActivity 6.0); PFMRK (biochemical pActivity 5.23); CAPN9 (biochemical pActivity 4.37) -> PD119678
CASP3 (biochemical pActivity 6.2) -> PD179925
CASP3 (biochemical pActivity 6.26) -> PD180656
CASP3 (biochemical pActivity 6.37; cellular pActivity 5.76) -> WAY-359447
CASP3 (biochemical pActivity 6.48) -> PD180371
CASP3 (biochemical pActivity 6.58) -> PD180273
CASP3 (biochemical pActivity 6.59) -> PD180574
CASP3 (biochemical pActivity 6.77; cellular pActivity 6.77) -> PD182416
CASP3 (biochemical pActivity 6.92); CASP9 (biochemical pActivity 5.96); CASP7 (biochemical pActivity 6.77) -> Caspase-3/7 Inhibitor I
CASP3 (biochemical pActivity 7.0); CASP7 (biochemical pActivity 6.0); CASP1 (biochemical pActivity 5.76) -> PD081508
CASP3 (biochemical pActivity 7.07; cellular pActivity 6.92); CASP7 (biochemical pActivity 6.77); CASP9 (biochemical pActivity 5.96) -> MMPSI
CASP3 (biochemical pActivity 7.28); CASP7 (biochemical pActivity 5.58); CASP1 (biochemical pActivity 5.77) -> PD080891
CASP3 (biochemical pActivity 7.58); GZMB (inhibitor; biochemical pActivity 8.15) -> PMID12127536C20
CASP3 (biochemical pActivity 7.64) -> Ivachtin
CASP3 (biochemical pActivity 7.75); CASP1 (biochemical pActivity 5.71); CASP7 (biochemical pActivity 5.01) -> PD082736
CASP3 (covalent; biochemical pActivity 5.82) -> PD135825
CASP3 (covalent; biochemical pActivity 5.85) -> PD135827
CASP3 (covalent; biochemical pActivity 5.96) -> PD135821
CASP3 (covalent; biochemical pActivity 6.0) -> PD135819
CASP3 (inhibitor; covalent) -> PD193373
CASP3 (inhibitor; covalent) -> PD193376
CASP3 (inhibitor; covalent) -> PD193381
CASP3 (inhibitor; covalent) -> PD193619
CASP3 (inhibitor; covalent) -> PD193808
CASP3 (inhibitor; covalent) -> PD193812
CASP3 (inhibitor; covalent) -> PD193819
CASP3 (inhibitor; covalent) -> PD194375
CASP3 (inhibitor; covalent) -> PD194415
CASP3 (inhibitor; covalent) -> PD194528
CASP3 (inhibitor; covalent) -> PD195061
CASP3 (inhibitor; covalent) -> PD195063
CASP3 (inhibitor; covalent) -> PD195067
CASP3 (inhibitor; covalent) -> PD195194
CASP3 (inhibitor; covalent) -> PD195249
